Gene set: negative regulation of cell communication (GO:0010648)
Species: Caenorhabditis elegans
Database: WormEnrichr library GO Biological Process AutoRIF Predicted zscore
Set type: genes predicted for the term from their co-expression with genes already linked to it

Genes (200):
gpa-7, R05G6.10, egl-19, pag-3, dyc-1, camt-1, unc-18, unc-36, marc-5, rbf-1, cka-2, unc-3, cdka-1, olrn-1, dyn-1, unc-2, sad-1, C26D10.6, ptb-1, nhr-1, lin-59, gfrl-1, T28D6.4, unc-14, F25F8.1,
unc-80, unc-41, acy-1, F42C5.9, rgs-6, egl-2, magi-1, F10E7.9, F54E4.3, slo-1, rig-1, zfh-2, unc-1, ncam-1, che-3, Y64G10A.7, sipa-1, bam-2, tbc-7, clip-1, hif-1, T14B1.1, rhgf-1, gar-2, unc-16,
inpp-1, F07A5.4, W03G11.4, che-2, twk-2, cgef-1, inx-1, ddr-1, jnk-1, dgk-1, unc-44, dyf-6, B0198.3, rrc-1, nrx-1, cest-19, sup-37, M02E1.1, unc-43, atgp-1, F07C6.4, madd-4, daf-19, syd-1, sma-9,
K05F1.6, ptr-5, DH11.5, ceh-31, K09F5.6, tpa-1, Y54G2A.26, gbb-1, dip-2, gpb-1, dep-1, M117.1, F47G4.4, F26F12.3, nhr-3, ctbp-1, spv-1, syg-1, gid-2, kin-29, mig-39, cpna-5, max-1, rgs-1, ubc-17,
ptl-1, rig-3, H01G02.3, frm-3, K02A6.3, unc-70, egl-30, ckr-2, nep-21, unc-7, unc-73, C35E7.2, rpy-1, mapk-15, agr-1, T13H5.1, tag-180, vab-3, cla-1, unc-86, sem-4, madd-2, ZK287.1, nca-2, svh-5,
lin-14, jph-1, lev-10, F53C3.5, unc-53, gar-3, frm-8, Y67A10A.7, plc-1, egl-8, zag-1, unc-79, Y9C2UA.1, miz-1, ddr-2, syd-9, plx-2, Y73F8A.5, cfi-1, aex-3, hlh-30, dop-5, cdk-14, C35E7.4, avr-14,
jip-1, ttx-1, unc-13, fmil-1, ast-1, sol-1, dgk-5, nlr-1, abts-3, dma-1, ceh-6, ldb-1, F32B5.7, rpm-1, C29H12.6, lntl-1, pitp-1, exc-5, C11E4.6, exc-7, lrch-1, F28E10.1, ptp-3, ZK265.7, mpz-1,
cmk-1, che-12, bug-1, H10E21.5, unc-10, qui-1, lgc-39, pac-1, gpcp-1, Y43F8C.3, hda-4, Y97E10AR.1, unc-9, jac-1, gogo-1, T12A7.2, lad-2, trk-1, daf-5, ccb-1, zfp-1, unc-103, cutl-26, ptp-1, mfsd-6
